Phenotype: Allodynia
Species: Homo sapiens
Database: Human Phenotype Ontology gene annotations
Description: Pain due to a stimulus that does not normally provoke pain.
Identifier: HP:0012533
Parent terms: is a Pain

Genes with this phenotype in their diseases (5):
- POLG (DNA polymerase gamma, catalytic subunit): mitochondrial DNA depletion syndrome 1 (OMIM:603041, 1/1)
- SCN10A (sodium voltage-gated channel alpha subunit 10): Primary erythromelalgia (ORPHA:90026, occasional)
- SCN11A (sodium voltage-gated channel alpha subunit 11): Primary erythromelalgia (ORPHA:90026, occasional)
- SCN9A (sodium voltage-gated channel alpha subunit 9): Primary erythromelalgia (ORPHA:90026, occasional)
- TYMP (thymidine phosphorylase): mitochondrial DNA depletion syndrome 1 (OMIM:603041, 1/1)
